GO term: L-glutamine biosynthetic process
Species: Xenopus tropicalis
Database: Gene Ontology annotations
Description: The chemical reactions and pathways resulting in the formation of L-glutamine.
Identifier: GO:1901704
Synonyms: L-glutamine anabolism; L-glutamine biosynthesis; L-glutamine formation; L-glutamine synthesis
Parent terms: is a L-glutamine metabolic process; is a glutamate family amino acid biosynthetic process
Aspect: biological process
Evidence codes: IBA biological aspect of ancestor

Genes annotated directly (3):
- glull (glutamate-ammonia ligase like): involved in, IBA
- glull.1 (glutamate-ammonia ligase like 1): involved in, IBA
- LOC100498257 (glutamine synthetase): involved in, IBA

Shown not to apply (1):
- lgsn (lengsin, lens protein with glutamine synthetase domain): involved in, IBA
